# MiD2cm

Organism: Danio rerio
Source: Alliance of Genome Resources curated wild-type expression
Aspect: zebrafish anatomy

Hindbrain interneuron, part of rhombomere 5, with one dorsal, caudal-medial neuron in each hemi-rhombomere.  The fibers pass through the medial longitudinal fasciculus.

Genes expressed here (5):
- kcna1a (potassium voltage-gated channel subfamily A member 1a): (Larval:Day 5, RNA in situ) PMID:24335214; (Hatching:Long-pec, RNA in situ) PMID:24335214
- pax2a (paired box 2a): (Segmentation:20-25 somites, immunohistochemistry) PMID:1361000
- trpc3 (transient receptor potential cation channel, subfamily C, member 3): (Larval:Protruding-mouth, RNA in situ) PMID:24038627; (Hatching:Long-pec, RNA in situ) PMID:24038627
- trpc5a (transient receptor potential cation channel, subfamily C, member 5a): (Larval:Protruding-mouth, RNA in situ) PMID:24038627; (Larval:Day 5, RNA in situ) PMID:24038627; 1 more
- trpc7b (transient receptor potential cation channel, subfamily C, member 7b): (Larval:Protruding-mouth, RNA in situ) PMID:24038627; (Hatching:Long-pec, RNA in situ) PMID:24038627

Identifier: ZFA:0005185
Synonyms: middle dorsal 2 contralateral mlf interneuron 
Parent terms: is a hindbrain interneuron; is a reticulospinal neuron; part of rhombomere 5
